EFEMP2
Homo sapiens, miEAA, miRTarBase mature

microRNAs (14):
- hsa-miR-660-3p
- hsa-miR-221-5p
- hsa-miR-8073
- hsa-miR-3918
- hsa-miR-4685-5p
- hsa-miR-6829-3p
- hsa-miR-128-3p
- hsa-miR-6837-5p
- hsa-miR-1258
- hsa-miR-346
- hsa-miR-6764-5p
- hsa-miR-4512
- hsa-miR-1915-3p
- hsa-miR-6791-3p
